# myosin V binding

Organism: Saccharomyces cerevisiae S288C
Source: Gene Ontology annotations
Aspect: molecular function
Evidence codes: IDA direct assay; IPI physical interaction

Binding to a class V myosin; myosin V is a dimeric molecule involved in intracellular transport.

Genes annotated directly (4):
- YPT11 (Rab family GTPase YPT11): enables, IPI with MYO2 PMID:12391144
- MLC1 (Mlc1p): enables, IDA PMID:9700160
- PEA2 (Pea2p): enables, IDA (part of establishment of cell polarity; occurs in site of polarized growth; has input MYO2) PMID:33656555
- ALO1 (D-arabinono-1,4-lactone oxidase): enables, IPI with MYO2 PMID:39775849

Identifier: GO:0031489
Parent terms: is a myosin binding
